Organism: Homo sapiens
Source: Harmonizome dataset Pathway Commons Protein-Protein Interactions
Set type: interacting protein
Association: protein-protein associations from low-throughput or high-throughput protein-protein interaction data
Measurement: association by data aggregation

Genes (74):
DYNC2H1, TUBB, PECR, ECI2, CCT7, GNPAT, UBE2A, CCT6A, LRPPRC, DYNC1H1, RTF1, PEX16, TUBG2, PEX3, TUBB8, CNOT1, TUBB2A, IMPDH2, TLE1, TUBB4B, TUBB6, TYSND1, HSDL2, DNM1L, CCT4,
CRAT, TUBA4A, APP, DHRS4, SKIC8, LONP2, CTR9, TTC1, PEX19, CDC73, RNF20, PEX14, TUBB2B, TCP1, GSTK1, FAR1, PEX1, PEX13, AGPS, ERG28, CCT2, ACOT8, TUBB4A, MAP2K2, IQGAP2,
PEX10, CCT5, ECH1, UBE2B, CNP, ATAD1, DNM2, LEO1, EHHADH, DCTN1, IQGAP1, CCT8, RNF40, ABCD3, PEX12, ARHGEF2, ACOX1, TUBA1A, TCP11L1, KIF11, HSD17B4, TUBA1B, PEX5, TUBB3

Gene set: PEX2
peroxisomal biogenesis factor 2. This gene encodes an integral peroxisomal membrane protein required for peroxisome biogenesis. The protein is thought to be involved in peroxisomal matrix protein import. Mutations in this gene result in one form of Zellweger syndrome and infantile Refsum disease. Alternative splicing results in multiple transcript variants encoding the same protein. [provided by RefSeq, Jul 2008] (NCBI Entrez Gene Database, 5828)
Link: http://www.ncbi.nlm.nih.gov/gene/5828
